Organism: Homo sapiens
Source: Enrichr library GO Biological Process 2026
Set type: genes annotated to a Gene Ontology biological process
Resource: http://www.geneontology.org/

Genes (42):
ACSL4 ADTRP ANXA1 APOE C9orf72 CHGA CYP51A1 DPH3 DRD2 DRD3 DRD4 ERP29 FGF23 GGCX GRM7 HMGCR HTR1B IL11 IL12A IL12B IL1RAPL1 INS LIF LILRB1 NOTCH1
OSM PNKD RHBDF1 RHBDF2 RSAD2 SERGEF SLC30A1 SMCR8 SNCA STXBP6 SYT11 SYT4 TNFRSF1A TNFRSF1B VAMP3 VAMP8 WDR41

Set: Negative Regulation of Secretion by Cell (GO:1903531)
